Organism: Homo sapiens
Source: DSigDB
Evidence: PubChem bioassay activity

Targets (4):
- AHR (aryl hydrocarbon receptor): AhR Potency (uM) 16.5803 uM; AhR Potency (uM) 16.7855 uM; Potency 61.1306 uM
- ALOX15 (arachidonate 15-lipoxygenase): Potency 12.5893 uM
- CYP1A2 (cytochrome P450 family 1 subfamily A member 2)
- TDP1 (tyrosyl-DNA phosphodiesterase 1): Potency 13.3359 uM; Potency 16.7889 uM

Compound: Tacrine
